# Neurodevelopmental Disorder with Microcephaly, Epilepsy, and Hypomyelination

Organism: Homo sapiens
Source: Rat Genome Database disease ontology annotations
Evidence codes: IAGP association of genotype and phenotype

NEDMEHM is caused by compound heterozygous mutation in the MTHFS gene on chromosome 15q25. (OMIM)

Genes annotated directly (1):
- MTHFS (methenyltetrahydrofolate synthetase): IAGP from OMIM

Identifier: DOID:9000512
Synonyms: MTHFS-RELATED CONDITION; NEDMEHM
Parent terms: is a microcephaly; is a epilepsy; is a Neurodevelopmental Disorders; is a Hereditary Central Nervous System Demyelinating Diseases
